Relations of Saccharomyces cerevisiae NOP58 in curated interaction databases, through Pathway Commons

NOP58 interacts with ADA2 (IntAct) [PMID 21734642]; BMS1 (IntAct/BioGRID) [PMID 12150911, 16429126, 21558325, 21724601]; DSN1 (BioGRID) [PMID 21107429]; EBS1 (BioGRID) [PMID 21558325]; EMG1 (IntAct/BioGRID) [PMID 12150911, 16429126, 21558325]; ESF1 (IntAct/BioGRID) [PMID 14690591, 16429126, 21558325]; FAF1 (BioGRID) [PMID 21558325]; FCF1 (BioGRID) [PMID 21558325]; GAR1 (BioGRID) [PMID 21558325]; GBP2 (IntAct) [PMID 16429126]; GCN1 (IntAct) [PMID 16429126]; HAS1 (BioGRID) [PMID 12150911, 21558325, 21825077]; IMD2 (IntAct) [PMID 16429126]; IMP3 (IntAct/BioGRID) [PMID 12068309, 12150911, 16429126, 21558325]; IMP4 (IntAct/BioGRID) [PMID 12068309, 16429126, 21558325]; KRI1 (IntAct/BioGRID) [PMID 16429126, 21558325]; KRR1 (IntAct/BioGRID) [PMID 16429126, 21558325]; LRP1 (BioGRID) [PMID 21135092]; LSM12 (BioGRID) [PMID 21558325]; LTV1 (IntAct) [PMID 16429126]; MRT4 (BioGRID) [PMID 21825077]; NAF1 (IntAct/BioGRID) [PMID 14690591, 15798213]; NOB1 (IntAct) [PMID 16429126]; NOC4 (IntAct/BioGRID) [PMID 16429126, 21558325, 29361028]; NOP14 (IntAct/BioGRID) [PMID 12068309, 12150911, 16429126, 21558325].
NOP58 interacts with NOP2 (BioGRID) [PMID 21558325]; NOP53 (BioGRID) [PMID 18631361, 21558325]; NOP56 (IntAct/BioGRID) [PMID 9372940, 12068309, 12150911, 12215523, 14759368, 16429126 and 5 more]; NOP9 (IntAct/BioGRID) [PMID 14690591, 17956976, 21558325]; NPR3 (IntAct) [PMID 25073740]; NSA2 (BioGRID) [PMID 21558325]; ORC1 (BioGRID) [PMID 12110181, 20595233]; PAB1 (IntAct/BioGRID) [PMID 14759368, 21558325]; PEX5 (BioGRID) [PMID 21558325]; PNO1 (IntAct/BioGRID) [PMID 16429126, 21558325]; PWP1 (BioGRID) [PMID 21558325]; PWP2 (IntAct/BioGRID) [PMID 11805826, 12068309, 12150911, 16429126, 21558325]; RCL1 (IntAct/BioGRID) [PMID 16429126, 21558325]; RPF1 (BioGRID) [PMID 21558325]; RPF2 (IntAct/BioGRID) [PMID 21926967, 23788678]; RPL27A (IntAct) [PMID 16429126]; RPL3 (BioGRID) [PMID 22995916]; RPL30 (IntAct/BioGRID) [PMID 12150911, 16429126]; RPL36A (IntAct) [PMID 16429126]; RPL5 (IntAct/BioGRID) [PMID 12150911, 16429126]; RPS13 (IntAct/BioGRID) [PMID 12150911, 16429126]; RPS17A (IntAct/BioGRID) [PMID 12150911, 16429126]; RPS17B (IntAct/BioGRID) [PMID 12150911, 16429126]; RPS3 (IntAct) [PMID 16429126]; RPS5 (IntAct) [PMID 16429126].
NOP58 interacts with RRP12 (IntAct/BioGRID) [PMID 12150911, 16429126, 21558325]; RRP15 (BioGRID) [PMID 21558325]; RRP9 (IntAct/BioGRID) [PMID 11805837, 12068309, 12150911, 14759368, 16429126, 16554755 and 1 more]; SEN1 (IntAct) [PMID 18342605]; SGF29 (IntAct/BioGRID) [PMID 21734642]; SNU13 (IntAct/BioGRID) [PMID 12068309, 15670595, 18268104, 21558325, 25060708, 25170085]; SSA1 (IntAct) [PMID 19536198]; SSA2 (IntAct) [PMID 16429126]; TAF12 (IntAct/BioGRID) [PMID 21734642]; TAF6 (IntAct/BioGRID) [PMID 21734642]; TAF9 (IntAct) [PMID 21734642]; TGS1 (BioGRID) [PMID 11983179]; TIF1 (IntAct) [PMID 16429126]; TOM1 (BioGRID) [PMID 27552055]; TSR1 (IntAct) [PMID 16429126]; UGP1 (IntAct/BioGRID) [PMID 16554755]; URB1 (IntAct/BioGRID) [PMID 15226434, 16429126, 21558325]; URB2 (BioGRID) [PMID 21558325]; UTP11 (BioGRID) [PMID 12068309, 21558325]; UTP15 (IntAct/BioGRID) [PMID 12068309, 12150911, 16429126, 21558325]; UTP18 (IntAct/BioGRID) [PMID 16429126, 21558325]; UTP20 (IntAct/BioGRID) [PMID 12150911, 16429126, 21558325]; UTP23 (BioGRID) [PMID 21558325]; UTP4 (IntAct/BioGRID) [PMID 12068309, 12150911, 16429126, 21558325]; UTP6 (IntAct/BioGRID) [PMID 12068309, 12150911, 16429126, 21558325].
NOP58 interacts with XRN1 (BioGRID) [PMID 21558325].
NOP58 is affected by C/D box small nucleolar RNAs (IntAct) [PMID 12007400, 14681455]; S-adenosyl-L-methioninate (IntAct) [PMID 12007400, 14681455].
NOP58 is in a complex with NOP56 (IntAct) [PMID 12007400, 14681455]; SNU13 (IntAct) [PMID 12007400, 14681455].